# membrane depolarization during atrial cardiac muscle cell action potential

Organism: Macaca mulatta
Source: Gene Ontology annotations
Aspect: biological process
Evidence codes: IEA electronic annotation

The process in which atrial cardiac muscle cell membrane potential changes in the depolarizing direction from the negative resting potential towards the positive membrane potential that will be the peak of the action potential.

Genes annotated directly (3):
- SCN5A (sodium voltage-gated channel alpha subunit 5): involved in, IEA
- CACNA1C (calcium voltage-gated channel subunit alpha1 C): involved in, IEA
- CACNB2 (calcium voltage-gated channel auxiliary subunit beta 2): involved in, IEA

Identifier: GO:0098912
Parent terms: is a membrane depolarization during cardiac muscle cell action potential; part of atrial cardiac muscle cell action potential
